# interhyal-epihyal joint

Organism: Danio rerio
Source: ZFIN single-gene phenotypes, by affected structure or process
Aspect: zebrafish anatomy

Joint that articulates the interhyal and epihyal bones, or interhyal and ceratohyal cartilages. Interhyal-epihyal joint is paired.

Genes whose perturbation gives this phenotype (4):
- furina (furin, paired basic amino acid cleaving enzyme a): (absent) furina<tg419/tg419> ZDB-PUB-060517-6; (absent) WT + MO1-furina ZDB-PUB-060517-6; (absent) furina<b963/b963> ZDB-PUB-060517-6; 3 more
- plcb3 (phospholipase C, beta 3 (phosphatidylinositol-specific)): (absent) plcb3<tg203e/tg203e> ZDB-PUB-981208-27
- edn1 (endothelin 1): (absent) edn1<tf216b/tf216b> ZDB-PUB-981208-27; (absent) edn1<tf216b/tf216b> (AB) ZDB-PUB-130711-1; (absent) WT + MO1-edn1 ZDB-PUB-060517-6
- furinb (furin, paired basic amino acid cleaving enzyme b): (absent) WT + MO1-furinb ZDB-PUB-060517-6

Identifier: ZFA:0005473
Parent terms: is a joint
